# Persistent truncus arteriosus

Organism: Homo sapiens
Source: Enrichr library Rare Diseases AutoRIF ARCHS4 Predictions
Set type: genes associated with a disease
Resource: https://amp.pharm.mssm.edu/geneshot/

Genes (200):
ABL1 ACTN1 ACTN4 ADCY6 ADD1 ADGRA2 AFAP1 AFF4 AKT1 ALPK2 AMOTL1 ANKRD52 ANO6 APP ARHGAP35 ARHGEF11 ARHGEF12 ARHGEF17 ATN1 ATP2A2 ATP2B4 ATRN ATXN7L3 BCAR1 BCL9L
BLTP2 BMPR2 BPNT2 CDC42BPB CENPB CHPF2 CIC CKAP4 CLIC4 CNOT12 COL18A1 COL5A1 COL5A2 CRIM1 CTDSP2 CTIF CTNNA1 CTNND1 DAB2IP DAG1 DAPK3 DDR2 DDX17 DVL3 DYNC1H1
ECE1 EFEMP2 EIF4G1 EPAS1 ERF ERGIC1 EVC EXOC7 EXT1 FAM168A FAM168B FKBP10 FLNA FSTL1 FYCO1 GBF1 GPC1 GPR107 GTF3C1 H6PD HDLBP HEG1 HNRNPUL1 HTT HUWE1
IGF2R IL6ST INPPL1 IRS1 ITGB1 JCAD JPH2 KANK2 KDM5C KIF13A KIF1C KIRREL1 LAMA2 LAMB1 LAMB2 LAMC1 LMO7 LRP1 MACF1 MAP4 MEGF8 MFN2 MICAL2 MINK1 MPRIP
MRC2 MTCL2 MYH9 MYL9 MYO18A MYO1C MYOCD MYOF NACC2 NCOR2 NDST1 NEK7 NFE2L1 NID1 NID2 NOTCH2 NUMA1 OGDH PALLD PALM2AKAP2 PARVA PDLIM5 PHF2 PKD1P1 PLCG1
PLXNA1 PLXNB2 POFUT2 PRKACA PRRC2A PRRC2B PTK7 PTPN21 PTPRK PTPRM PXDN RAB11FIP5 RAB5B RAD23B RAI1 RHOB RP11-958N24.1 SAMD4A SASH1 SBF1 SCAF1 SEC16A SEC61A1 SELENON SERPINH1
SETD7 SH3BP4 SH3PXD2A SKI SLC12A4 SLC39A7 SLC41A1 SMTN SNX18 SNX33 SPTAN1 SPTBN1 SRCAP SRRM2 STRN SUPT6H SVIL TANC1 TAOK2 TBC1D9B TEAD1 TIMP2 TLN1 TMEM63B TNS1
TNS2 TOM1L2 TPM2 TPM4 TRAM2 TRIO TRIP12 TRRAP TSPAN9 UBE2H UBR4 UPF1 VCL WDFY3 WDR26 WDTC1 WNK1 YAP1 ZBTB47 ZC3H7B ZCCHC24 ZDHHC5 ZNF592 ZNF664 ZSWIM8
